Set: PMC4266008-mmc3.xlsx-iPS-MSC Vs MSC-Unnamed 24 MSC
Species: Homo sapiens
Database: Enrichr library Rummagene transcription factors
Study: PMC4266008
Set type: gene sets mined from supplementary tables of open-access papers
Resource: https://rummagene.com/

Genes (1211):
CEP112, PITX2, BMP1, PLEKHG6, IMPACT, GMPR, PARD6B, BMPR1A, FARP1, NKX2-4, DNM3, NIN, NCOR2, FXN, EXOC6B, IRAK3, SNX25, CYRIA, TANGO6, USP5, BORCS8-MEF2B, CCDC112, WSCD2, EXTL3, MKX,
RBM38, FGF9, ITGA6, USP10, SLIT3, MYO5A, KDM6B, WWOX, CD81, PLPPR2, PAK1, RAB26, ARHGAP23, FNDC1, SEC16B, MACF1, PACRG, HOXD3, CAMTA1, DYNLT5, GNAI3, NID2, PSD2, MECOM, TMEM278,
CORO6, TOM1L1, CDC14A, FOXJ1, SLCO2A1, LLGL2, TNNT2, EGFR, SERPINA11, ARHGAP22, NBEA, TRPM4, ARHGEF10, SMAD2, PRSS23, METAP1D, GNAS, SEL1L3, CP, MTSS2, CCDC42, PLEKHA2, RGS6, MARCHF10, AFDN,
STK10, PODXL, SIX6, HOXB5, KCNQ4, REX1BD, EOMES, SPATA18, ABHD17B, RAP1GAP2, KCNJ11, IQCK, SLC4A2, RGMA, PID1, PXT1, TBR1, EYA1, MSC, BSCL2, MSX2, HDAC9, RANBP17, MAP6, PAPPA2,
TFAP2A, FZD2, EGR3, GALNT2, FZD3, MITF, USP44, SELENOM, SIX2, IGF2BP1, ENOX1, TRAF5, USP24, SRARP, SSBP4, PAPPA, CCDC184, RBM20, CEACAM6, TARS3, PRDM6, TGIF2, SRGAP3, FGR, FAM50B,
CYTH1, ZNF827, PDZRN3, FOXF1, NOTCH1, ZNRF3, COL13A1, TIAM1, LCE6A, IL15RA, SHCBP1L, LYRM4, KATNAL2, IGF1R, OSBPL6, MYCN, TOP2B, KCNIP2, RPH3AL, TGFB1I1, TAL1, RBM19, TNFAIP3, SP9, MEX3C,
ESR1, SNX29P2, WNT5A, UNC5C, PDIA5, CCNO, KRT18, NCALD, HOXA7, ENTPD6, SPOCK2, SIM2, EBF3, ARID5A, EMX1, CNTFR, APOA1, WDTC1, LAIR1, SHROOM3, SLC2A1, MYO10, HOXD4, CPEB4, DAW1,
DHX58, RGS3, FGD4, TAF4, LHFPL6, EHD4, PSG4, SMAD3, TNXB, RFPL3, SPPL3, VSIG2, FGFR1, PRRT4, CELF6, DEF6, FAM169A, OLFML1, SINHCAF, CEMIP, FMN2, PIEZO1, GATA3, CTCFL, AIFM3,
VGLL4, SMOC1, TANC1, CCDC88C, HOXC12, BICDL2, ANO1, HSD11B2, GPRC5A, ULBP1, SPTB, SLC10A7, LINGO1, GSX2, TENT5B, TNXA, AXIN2, FAM131C, COLGALT1, TRERF1, KLHDC4, NEDD4L, STON2, SLC7A5, OLIG3,
FOXG1, SH3TC2, RFPL4A, XRCC4, STOX2, BTRC, SOX21, ARHGEF7, TJP2, ZBTB16, LSP1, SCARF2, BMP7, ZBTB46, CTIF, KCTD12, SOWAHC, CASZ1, DKK4, TLX2, MED12L, ULBP2, COL5A3, HHAT, CCNG2,
NODAL, FAM24B, EEFSEC, ANK2, AGAP1, LIMCH1, FLNC, B4GALNT1, IGF2BP2, CSTPP1, EEPD1, INHBB, CPLX1, TBX5, TBC1D4, NFATC2, SPRY4, AGAP3, MYT1L, PSG3, CADM1, CABLES1, RFPL2, ITGA9, SAMD14,
SORBS2, CYFIP2, NTF3, SKIDA1, OTX2, POU5F1B, PPP1R13B, IRX3, FEV, SCFD2, SOX17, MARCHF9, SPTBN4, ZBED3, SERINC5, KRT8, DGKG, SOX11, MBP, ETFB, RAB3IL1, MAP2K5, PRX, NAV1, GJB2,
PEAR1, LRRN1, RUNX2, PLAGL1, PBX1, HLX, LAMC2, OSBPL3, ASIC4, SUCO, GUCA1B, AFF3, KCNQ5, TSPAN4, TSPAN11, GALNT18, CFAP57, MAL2, MGMT, CEACAM1, GRHL2, TLR3, SGSM2, TNFSF9, HHIP,
TMEM88, DLX4, BACH2, SP8, MEOX2, NGEF, MTLN, HIVEP3, HOATZ, WNT10B, NAV2, PNMA8B, DOK4, PRDM16, NPAS3, FBXL14, KIF17, VAV3, SLC9A3, DPF3, GSC, SPEG, CH25H, COMP, INPP5A,
PRSS48, SUN1, MEIS2, TTC7B, ZNF710, ADCY10, CRB2, STIM1, RFPL1, FARS2, NXN, FABP6, RBMS1, RAB6B, TBC1D14, FBRSL1, NSMCE2, FAM110A, MYO5C, CENPV, TUBB, PAX9, ADAM15, GALNT6, HMGA1,
HIP1, FDFT1, TSPAN18, ADGRA2, MEF2B, LRP8, ARL4C, MSRB3, FERD3L, KCNJ18, EPHA4, PSG6, SHOX2, GIT2, CHCHD6, IQCE, ADCY2, CXXC4, RFPL4AL1, HS3ST3B1, PCDH7, RGS12, PRRX1, PELI2, VPS35L,
SQLE, EIF4E3, RNLS, FHAD1, SPTBN1, GFRA4, SLC25A42, MYO1C, LRRFIP1, PTPRU, NME9, TRIO, CBX4, VWA2, IL17D, PKD1, COL26A1, MTSS1, PRDM14, FOXL1, WDR7, ENC1, RBPMS, NR6A1, SLC6A7,
RORA, NPM1, ADAMTS12, TRIM71, FLNB, KCP, HIC1, CAPN8, RAD51B, NTMT2, RHD, GULP1, PLEC, TACC2, LRATD2, YAP1, DRD4, KL, TCF21, OSR1, LRP4, UCHL1, TCF7L1, KDM4C, KCNJ9,
ACOT7, STMN3, NOL4L, TMEM150C, PTPRS, ZNF516, DCLK1, PAX6, PPP1R13L, NRAP, LTBP4, CDKL2, HOMER3, LAMB1, ABRACL, MGARP, CDH23, TNPO1, GNA12, NFIC, CGNL1, THSD4, ATXN7L1, TNS3, HSPA12B,
NRGN, TBXT, SCHIP1, SNX29, DPYSL3, KLF14, WARS1, DGKZ, KDM1B, ESRP2, RBPMS2, MYLK, CNOT11, ISYNA1, WDFY3, HNRNPF, HOXA1, SOX13, NRL, TNIK, KSR1, ALPK1, CYP26B1, PRKAG2, KCTD1,
NFATC1, SAMD11, RAB37, APP, CRYL1, TSPAN33, BCL11B, DTX4, PLXNC1, SNX9, UBA7, LRRC8D, CPA5, MAML3, TBX3, ALDH1A3, EPHB2, KDM2B, VIPR1, RSPO2, SLC17A7, PRDM13, APOLD1, CRTAC1, TP73,
FBLIM1, NEURL1B, ST14, GAREM1, CHD7, SLC25A29, DCBLD1, BASP1, MT2A, STUM, PACS2, UNCX, LHX6, B3GNT3, DYSF, SBF2, RIPOR1, SLN, PAX3, BTBD9, ANKRD1, VIT, RAPGEF5, GLIS1, IPMK,
GATA2, KLF11, DMRT2, CSGALNACT1, FLG2, CBFA2T2, MRPS9, ADAMTS17, POU3F3, GDF6, CLEC2L, RFX4, SEPTIN5, PLEKHA4, APBB1IP, CDX1, MAGI1, HAS1, LMX1A, SOCS1, CEACAM7, DAB2IP, MLPH, DNMT3B, ANXA9,
SLC25A27, LBX2, SHANK2, KIF12, TNRC18, MACROD1, LARGE1, ADORA2B, ZNF607, NT5DC2, NKIRAS2, ARHGAP26, ADARB2, SFXN5, RFX2, NRG2, TIAM2, HRNR, PTPRZ1, PLEKHG3, HTRA4, PARD3, ITPRIP, SH3RF3, OSR2,
SLC29A2, TINAGL1, CMTM4, KIAA0513, CACNA2D3, SLC26A4, FGFR2, HOXD11, ZIC1, ZIC2, MEIS1, NRP2, ST3GAL2, DGAT2, NEK10, ZBTB18, COL4A2, MACIR, RBM24, PRDM8, CALHM1, FGFBP1, CILK1, TXNRD2, IGDCC4,
ALX3, BAHCC1, ASAP1, EP400, PHGDH, NR2F2, ALG9, TBX4, PTGIS, BCL9, PTPRG, FOXP1, ARHGEF16, MYOF, B4GALT6, RASAL2, F11R, LAIR2, TFR2, LBR, MAST4, FAM24A, SHISA3, NFIL3, HOXA3,
PCOLCE, TRAF3IP2, ANKS1B, SKOR1, TBX1, NIPAL2, SYNPO, ARHGEF17, KCTD15, GABRB2, CACHD1, PTGR3, SORD, CLYBL, TBCD, GPR68, BCL3, GATA6, DUSP15, LHX4, ZIC5, MSI2, SERGEF, PSG1, HOXC4,
SLC20A2, SNED1, LCE1B, TRAPPC9, MB21D2, ANXA2R, BPTF, RAI1, CD83, FZD7, COMMD3-BMI1, ARMC3, LRRK1, GREM2, DEPP1, ATG4B, HOXA2, BEND6, PLEKHG5, CTPS1, DDR1, KIAA1143, MAFF, CACNB3, MDGA1,
EXOC2, EVX1, C2CD5, ZNF536, TOR4A, EXT1, MUSTN1, CER1, STRA6, RFX8, EPS8L2, HOXA6, DLEU7, GLTPD2, CAMK4, EHBP1, ELOVL2, ISLR2, QSER1, CACNA1G, SIDT1, GAL, SEMA3B, SLC16A5, BEST2,
LTBP1, ATP11A, GSE1, PRKCZ, CBFA2T3, CREB3L1, TCP11L1, ZFAND3, ITPR1, VAT1L, CCDC85C, PEX14, ARRB1, HOOK1, BMPR1B, VAX2, IL16, UPP1, WTIP, STAC2, WNT5B, RGS5, SRCIN1, RUFY4, TLE1,
FOXB1, CDHR5, DNMBP, PSG7, NPM3, PSG9, RASA3, ERG, CAMSAP1, HLF, ZFHX3, RIN3, SIM1, AJUBA, C1QL1, TMEM40, SLC6A12, SLCO5A1, NUAK2, OSBPL9, PRLHR, PDE1A, BDNF, ARHGEF3, MAP3K5,
SSBP3, EPB41L4B, DKK3, MSANTD3-TMEFF1, SYNGAP1, TLE2, GAS2L3, FAM171A1, KLF5, LASP1, LRRN3, FAM124A, ANO6, PDXK, EFNA5, AVP, PAM, HS3ST3A1, TENM2, GMDS, TMCC3, RHCE, ETV4, COBL, SLC6A9,
HESX1, KCNJ12, SPATS2, MGST1, GP1BB, ST8SIA6, LPIN1, SOD3, SIK3, ADGRL2, COXFA4L2, HAND2, BAHD1, CYP1B1, CBX8, CREB5, TNS1, PLXND1, FAM227B, PDE11A, ABCC3, EVX2, SLC39A8, ELF3, BCR,
MFHAS1, EPB41L3, EVA1A, DAPK1, RABGGTB, WWP2, FOXK1, MAP3K14, FAM107B, RPTOR, AUTS2, SMYD2, YPEL4, CDC42BPG, CPNE5, CGN, PIPOX, KLF6, MDFI, GDPD5, ATP13A2, NECTIN1, SEPTIN9, MYO3B, KLHL14,
TP53I11, INPP5F, HMX2, MN1, PSD3, FBN2, SLITRK5, SMG7, NTRK1, ZDHHC14, SHTN1, NPHP4, LCE1C, TULP1, RFTN1, IRX1, PPDPF, LMF1, PRDM1, PPFIA4, EMX2, RHPN1, HPCAL1, TNN, MEX3A,
CTU1, FGF12, EPB41L4A, SNX8, HOXD9, IQSEC1, CHRNB4, LMX1B, TEAD1, SLC29A3, PSG8, YPEL2, SIPA1, DMRT3, AKT1, ZEB2, RGS4, NRN1, FAM120B, FGF14, MSX1, TRIM2, EPHA3, SPAG17, PRKAR1B,
EXOC4, DHCR24, P3H2, HOXD13, ERC1, PDLIM5, USP2, EPB41L1, FBP1, CDK14, PHOX2A, NTN1, KLF7, NR2E1, TBC1D2B, PRTG, BMP4, ANGPT1, MAN1C1, STK32C, RCN3, BARX1, AEBP2, SLC45A3, HOXC11,
PTDSS1, E2F8, BCL11A, GRIK4, SIX3, TVP23A, PARD3B, IRF7, CRISPLD2, PEBP4, CMTR1, MROH7, ZNF503, RALGPS1, SP6, RGL2, FOXD2, CORO7, GNG8, HSD17B14, NXPH2, USP3, TNRC6C, CLSTN2, GSTM3,
ANXA3, ABR, PCDH9, CDK15, NR2F1, ST6GAL2, BCAT1, ERBB3, ADCY3, NR5A2, LIX1, BAIAP2, PAX8, DENND2B, RIPK4, SDC3, TUBB2B, ROR2, VXN, SND1, PKNOX2, DNAJB13, HOXA4, LNX1, TSPAN15,
NFIX, SH3BGR, OTP, PHLDB1, SLC22A23, CACNA2D1, DNAH7, SPSB4, DST, KIFC3, RBM47, SIK1, EYA4, BANP, COL18A1, CRIP2, POU5F1, STK38L, ITPKA, MYLK3, URM1, SLC1A2, EMP3, ITPR3, SNTG2,
SCD, RPS6KA1, PRKN, IGDCC3, NANOS1, MON1A, MAD1L1, WLS, TPM1, LCE1E, FBXL13, HOXD12, KCNMA1, CDH13, SPON1, ZNF385A, CNPY1, RYBP, ZMIZ1, RIPK3, SH3BP2, DLL1, MVB12B, CADPS2, WNT6,
CPXM2, SALL4, PNMA2, MAD2L2, CRYGN, PRPH, METTL22, SCN4B, GABBR1, HOXD1, FMNL1, BCL2L11, CACNA1D, SLC13A4, JUP, PTK7, RNF220, CMSS1, NYAP1, TMEFF1, TFAP4, ETV6, SLC7A11, BOC, LFNG,
CUX1, DLX5, TMEM51, ZC3H3, PTPRF, CEACAM5, MYH11, EMILIN3, NR4A3, UVRAG, EBF2, CACNB2, GCK, RSRC2, TWIST1, CPEB3, ADAR, FAT1, PCNX4, SCUBE3, ACOT6, WNT11, FLI1, ZIC4, IGF2BP3,
SPAG6, RASSF2, CRNN, IRX6, MAPK8IP1, SULF1, PRIMA1, PRICKLE1, PLXNA4, LHX9, CHRD, TLL2, RPTN, GJA3, LHX2, VWF, AANAT, HOXB2, TLE6, GRM2, ATXN1, NEDD9, ZNF518B, DCHS1, ATOH8,
ADGRB2, RBM33, TBC1D16, COL9A1, FOXP4, STX8, PALM2AKAP2, FXYD7, ADAMTSL1, CAMKMT, NCS1, DAP, NGFR, HOXC8, PTCH1, CA14, ARAP3, SALL1, ITM2C, LINGO3, DLG5, PALD1, ARHGAP27, POMC, RREB1,
SORCS2, FIGN, TMPRSS9, ALX4, AGK, DNMT3A, OTX1, SLC14A2, SEMA6A, ZNF532, PDLIM1, LMO2, LDB3, DNAI2, BMI1, H2BC13, LRRC2, IGFBP2, ZFPM2, ULBP3, TNFAIP8, SEPTIN10, ABAT, ALDH1L1, SH3PXD2A,
HOXA5, VAV2, NES, MT1X, NRXN2, SLCO3A1, KCNH3, SLC38A1, RNF130, DHX32, SLC25A13, ADCY9, FBLN1, TCF7L2, CLRN3, TTLL11, MCF2L, RTN4RL1, LTBP3, HUNK, GREB1, KCNN4, LDLRAD3, ST3GAL3, SKAP2,
TNK1, NFASC, EVI5L, SDK2, TMCC2, CACNB4, SHROOM1, INPP4B, HAND1, KCNH2, AMPD3, LYPD6B, SLC9D1, KCNE1, FXYD1, ZNF423, MCC, MATN2, SOX10, CHST11, FLVCR2, BAMBI, SLC12A7, PDGFA, TET1,
CALD1, KCNQ1, FAF1, JHY, EMSY, GARNL3, PCCA, DUSP4, ZC3H18, LYPD1, F3
